regulation of mitochondrial DNA metabolic process
Bos taurus, Gene Ontology annotations

Any process that modulates the frequency, rate or extent of mitochondrial DNA metabolic process.

Identifier: GO:1901858
Synonyms: regulation of mitochondrial DNA metabolism; regulation of mtDNA metabolic process; regulation of mtDNA metabolism
Parent terms: is a regulation of DNA metabolic process
Regulates: regulates mitochondrial DNA metabolic process
Child terms with annotated genes: regulation of mitochondrial DNA replication (3); negative regulation of mitochondrial DNA metabolic process (1); positive regulation of mitochondrial DNA metabolic process (2)
Aspect: biological process
Evidence codes: IEA electronic annotation

Genes annotated directly (1):
- STOX1 (storkhead box 1): involved in, IEA

Further genes annotated to more specific terms (3):
SSBP1, LIG3, ENDOG
